Organism: Saccharomyces cerevisiae S288C
Source: Gene Ontology annotations
Aspect: molecular function
Evidence codes: IBA biological aspect of ancestor; IDA direct assay; IEA electronic annotation; IPI physical interaction

Genes annotated directly (7):
- SMC3 (cohesin subunit SMC3): enables, IPI with CDC5 (part of G2/M transition of mitotic cell cycle; has input CDC5; has input mitotic cohesin complex) PMID:27325700
- TIF11 (translation initiation complex factor eIF1A): enables, IPI with GCN2 PMID:21849502
- TEF1 (translation elongation factor EF-1 alpha): enables, IPI with GCN2 PMID:21849502
- TEF2 (translation elongation factor EF-1 alpha): enables, IPI with GCN2 PMID:21849502
- STE4 (G protein subunit beta): enables, IDA (part of response to pheromone triggering conjugation with cellular fusion; has input STE20) PMID:9428767; IPI with STE20 (part of response to pheromone triggering conjugation with cellular fusion; has input STE20) PMID:9428767
- MCD1 (kleisin alpha): enables, IPI with CDC5 (part of G2/M transition of mitotic cell cycle; has input CDC5; has input mitotic cohesin complex) PMID:27325700
- GCN1 (Gcn1p): enables, IPI with GCN2 PMID:21849502

Genes annotated directly: enables, IBA (13):
- ATG11 (autophagy protein ATG11)
- CDC42 (Rho family GTPase CDC42)
- CRP1 (Crp1p)
- GAL83 (Gal83p)
- MDG1 (Mdg1p)
- RHO1 (Rho family GTPase RHO1)
- RHO2 (Rho family GTPase RHO2)
- RHO3 (Rho family GTPase RHO3)
- RHO4 (Rho family GTPase RHO4)
- RHO5 (Rho family GTPase RHO5)
- SIP1 (Sip1p)
- SIP2 (Sip2p)
- SNF4

Genes annotated directly: enables, IEA (11):
- CDC37 (Hsp90 co-chaperone CDC37)
- CLG1 (Clg1p)
- PCL1 (Pcl1p)
- PCL10 (Pcl10p)
- PCL2 (cyclin PCL2)
- PCL5 (Pcl5p)
- PCL6 (Pcl6p)
- PCL7 (Pcl7p)
- PCL8 (Pcl8p)
- PCL9 (Pcl9p)
- PHO80 (Pho80p)

Further genes annotated to more specific terms (8):
- ASC1 (40S ribosomal protein RACK1 ASC1)
- SSK1
- CMD1 (calmodulin)
- ISC10 (Isc10p)
- YPD1 (Ypd1p)
- BCY1
- SKO1 (Sko1p)
- RLM1 (Rlm1p)

GO term: protein kinase binding
Binding to a protein kinase, any enzyme that catalyzes the transfer of a phosphate group, usually from ATP, to a protein substrate.
Identifier: GO:0019901
Parent terms: is a kinase binding
Child terms with annotated genes: protein kinase C binding (1); mitogen-activated protein kinase kinase kinase binding (1); protein kinase A catalytic subunit binding (1); protein histidine kinase binding (1); mitogen-activated protein kinase binding (4)
